Organism: Homo sapiens
Source: miEAA, miRPathDB GO Biological process mature

microRNAs (1):
hsa-miR-206

microRNA set: pentose metabolic process
